# PD233329

Organism: Homo sapiens
Source: Probes & Drugs

Targets (10):
- CAWG_05553: cellular pActivity 4.71
- CTDSP1 (CTD small phosphatase 1): biochemical pActivity 5.21
- F2 (coagulation factor II, thrombin): biochemical pActivity 4.26
- HTT (huntingtin): biochemical pActivity 5.55
- KDM4E (lysine demethylase 4E): biochemical pActivity 4.6
- POLB (DNA polymerase beta): biochemical pActivity 5.35
- PSMD14 (proteasome 26S subunit, non-ATPase 14): biochemical pActivity 4.88
- RECQL (RecQ like helicase): biochemical pActivity 4.55
- RORC (RAR related orphan receptor C): biochemical pActivity 4.72
- TDP1 (tyrosyl-DNA phosphodiesterase 1): biochemical pActivity 4.8
